# adult hemolymph

Organism: Drosophila melanogaster
Source: Alliance of Genome Resources curated wild-type expression

Hemolymph of the adult circulatory system.

Genes expressed here (20):
- Acp26Aa (Accessory gland protein 26Aa): (adult stage, immunohistochemistry) PMID:2257979; (adult stage, western) PMID:15979005
- Acp26Ab (Accessory gland protein 26Ab): (adult stage, immunohistochemistry) PMID:2257979; (adult stage, western) PMID:15979005
- Acp36DE (Accessory gland protein 36DE): (adult stage, western) PMID:15979005
- Acp62F (Accessory gland protein 62F): (adult stage, western) PMID:15979005
- Acp76A (Accessory gland protein 76A): (adult stage, western) PMID:15979005
- Adh (Alcohol dehydrogenase): (adult stage, mass spec) PMID:26901848
- ATPsynbeta (ATP synthase, beta subunit): (adult stage, mass spec) PMID:26901848
- blw (bellwether): (adult stage, mass spec) PMID:26901848
- CG17575 (uncharacterized protein): (adult stage, western) PMID:15979005
- CG6409 (uncharacterized protein): (adult stage, mass spec) PMID:26901848
- CG9928 (uncharacterized protein): (adult stage, mass spec) PMID:26901848
- Fer2LCH (Ferritin 2 light chain homologue): (adult stage, mass spec) PMID:26901848
- Gapdh1 (Glyceraldehyde 3 phosphate dehydrogenase 1): (adult stage, mass spec) PMID:26901848
- Idgf4 (Imaginal disc growth factor 4): (adult stage, mass spec) PMID:26901848
- msopa (male-specific opa containing gene): (adult stage, western) PMID:15979005
- PyK (Pyruvate kinase): (adult stage, mass spec) PMID:26901848
- Spn28F (Serpin 28F): (adult stage, western) PMID:15979005
- Spn38F (Serpin 38F): (adult stage, western) PMID:15979005
- Spn77Bc (Serpin 77Bc): (adult stage, western) PMID:15979005
- Tsf1 (Transferrin 1): (adult stage, immunohistochemistry) PMID:35781032

Identifier: FBbt:00003151
Synonyms: adult haemolymph
Parent terms: is a hemolymph; part of adult circulatory system
